sodium ion transport
Danio rerio, ZFIN single-gene phenotypes, by affected structure or process

The directed movement of sodium ions (Na+) into, out of or within a cell, or between cells, by means of some agent such as a transporter or pore.

Identifier: GO:0006814
Synonyms: sodium transport
Parent terms: is a metal ion transport
Child terms with annotated genes: sodium ion transmembrane transport (5)
Aspect: biological process

Genes whose perturbation gives this phenotype (11):
- ca15a (carbonic anhydrase XVa): (disrupted) TL + MO2-ca15a ZDB-PUB-130416-28
- ca2 (carbonic anhydrase 2): (disrupted) TL + MO3-ca2 ZDB-PUB-130416-28
- cth (cystathionase (cystathionine gamma-lyase)): (increased magnitude) WT + MO1-cth ZDB-PUB-140619-6
- foxi3a (forkhead box I3a): (disrupted) WT + MO1-foxi3a ZDB-PUB-060906-21
- gcm2 (GCM transcription factor 2): (increased magnitude) WT + MO5-gcm2 ZDB-PUB-140619-6
- rhcgb (Rh family C glycoprotein b): (decreased process quality) AB + MO1-rhcgb ZDB-PUB-111027-2
- rhcgl1 (Rh family, C glycoprotein, like 1): (decreased process quality) WT + MO1-rhcgl1 ZDB-PUB-110816-8
- scn1bb (sodium channel, voltage-gated, type I, beta b): (disrupted) WT + MO2-scn1bb ZDB-PUB-081121-25; (disrupted) WT + MO1-scn1bb ZDB-PUB-081121-25
- slc12a10.2 (solute carrier family 12 member 10, tandem duplicate 2): (increased occurrence) WT + MO1-slc12a10.2 ZDB-PUB-090318-15
- slc2a13b (solute carrier family 2 member 13b): (disrupted) WT + MO1-slc2a13b ZDB-PUB-101209-8
- slc9a3.2 (solute carrier family 9 member A3, tandem duplicate 2): (decreased process quality) WT + MO1-slc9a3.2 ZDB-PUB-110816-8; (decreased process quality) AB + MO2-slc9a3.2 ZDB-PUB-111027-2

Further genes annotated to more specific terms (3):
atp6v1aa, cldnb, tph1b
